AMER1 (Homo sapiens): relations recorded in curated interaction databases

AMER1 interacts with ABT1 (BioGRID) [PMID 33961781]; AMER3 (IntAct) [PMID 24251807]; AP2M1 (IntAct/BioGRID) [PMID 26186194, 28514442, 33961781]; APC (IntAct/BioGRID) [PMID 17510365, 24251807, 26496610]; ARL13B (BioGRID) [PMID 35844135]; AURKA (IntAct/BioGRID) [PMID 26186194, 28514442, 33961781]; AXIN1 (IntAct/BioGRID) [PMID 17510365, 20128690, 22682247, 26496610]; BTRC (IntAct/BioGRID) [PMID 17510365, 25332235, 25900982, 28514442, 33961781]; CAMK2D (IntAct) [PMID 29426014]; CEP250 (BioGRID) [PMID 23443559]; CFAP184 (BioGRID) [PMID 33961781]; CLEC16A (BioGRID) [PMID 36538041]; CPA6 (IntAct/BioGRID) [PMID 28514442, 33961781]; CTNNA3 (IntAct/BioGRID) [PMID 28514442, 33961781]; CTNNB1 (IntAct/BioGRID) [PMID 17510365, 26496610, 27684187, 34079125]; DUSP16 (BioGRID) [PMID 33961781]; DYNLT1 (BioGRID) [PMID 28718761]; EGLN3 (IntAct/BioGRID) [PMID 26972000]; ELAVL1 (BioGRID) [PMID 19322201]; FBXW11 (IntAct/BioGRID) [PMID 17510365, 22215675, 25332235, 25515538, 25900982, 28514442 and 1 more]; FHIP2A (IntAct) [PMID 34882091]; FHL2 (BioGRID) [PMID 33961781]; FRMD1 (IntAct/BioGRID) [PMID 28514442, 33961781]; HNRNPL (BioGRID) [PMID 28611215]; HOOK1 (BioGRID) [PMID 28718761].
AMER1 interacts with IQCN (IntAct/BioGRID) [PMID 28514442, 33961781]; KEAP1 (IntAct/BioGRID) [PMID 17510365, 22215675, 24322982]; LATS2 (BioGRID) [PMID 24255178]; MAP10 (BioGRID) [PMID 33961781]; MCM5 (BioGRID) [PMID 33961781]; MOB2 (BioGRID) [PMID 37536630]; MOB4 (BioGRID) [PMID 37536630]; MRPL4 (IntAct/BioGRID) [PMID 26186194, 28514442, 33961781]; NOG (BioGRID) [PMID 33961781]; NTN5 (BioGRID) [PMID 33961781]; OSTC (IntAct/BioGRID) [PMID 30021884]; PHB2 (IntAct/BioGRID) [PMID 30021884]; PRKAA1 (BioGRID) [PMID 31900314]; PRKAA2 (BioGRID) [PMID 31900314]; RAF1 (IntAct/BioGRID) [PMID 27173435]; RECQL4 (BioGRID) [PMID 29229926]; RHOB (BioGRID) [PMID 31871319]; SART1 (IntAct) [PMID 17510365]; SKP1 (IntAct) [PMID 17510365]; SQSTM1 (BioGRID) [PMID 34079125]; SRPK2 (BioGRID) [PMID 26167880]; TRIM28 (BioGRID) [PMID 25882849]; TSPYL1 (IntAct/BioGRID) [PMID 28514442]; TSPYL6 (IntAct/BioGRID) [PMID 28514442, 33961781]; TULP2 (IntAct/BioGRID) [PMID 28514442, 33961781].
AMER1 interacts with UBC (IntAct) [PMID 17510365]; VIRMA (BioGRID) [PMID 29507755]; XPO1 (BioGRID) [PMID 26673895]; YWHAG (IntAct/BioGRID) [PMID 36931259]; YWHAH (IntAct/BioGRID) [PMID 36931259]; ZNF408 (IntAct/BioGRID) [PMID 28514442, 33961781]; ZRANB1 (BioGRID) [PMID 35944360].